Retinal Müller glia cell, Retina
Homo sapiens, CellMarker 2.0

Papers: Müller Glial Expression of REDD1 Is Required for Retinal Neurodegeneration and Visual Dysfunction in Diabetic Mice. Diabetes 2022 (PMID 35167652)
Tissue: Retina
Condition: normal

Marker genes (2):
- DDIT4 (DNA damage inducible transcript 4): reported as REDD1; review (PMID 35167652)
- DDIT4L (DNA damage inducible transcript 4 like): reported as REDD2; review (PMID 35167652)
